Organism: Rattus norvegicus
Source: Rat Genome Database disease ontology annotations
Evidence codes: ISO sequence orthology

Genes annotated directly (1):
- Impg1 (interphotoreceptor matrix proteoglycan 1): ISO from OMIM; ISO from ClinVar PMID:23993198

Disease: Vitelliform Macular Dystrophy 4
A disease characterized by late-onset moderate visual impairment, small satellite drusen-like lesions in the foveal area, preservation of retinal pigment epithelium (RPE) reflectivity, deposits above the RPE between the ellipsoid and outer segment interdigitation lines on spectral-domain optical coherence tomography (SD-OCT), and normal or borderline results on electrooculography (EOG). (OMIM)
Identifier: DOID:9008898
Synonyms: VMD4
Parent terms: is a vitelliform macular dystrophy
